Organism: Homo sapiens
Source: Harmonizome dataset DISEASES Experimental Gene-Disease Association Evidence Scores
Set type: disease
Association: gene-disease associations by integrating evidence from experimental studies
Measurement: genetic association by data aggregation from genome-wide association and other genetic association studies

Genes (107):
ASCL2 NKX3-1 MSMB TERT ITGA6 CLDN11 KLK3 RGS17 ZGPAT LILRA3 VAMP8 PDLIM5 VPS53 FERMT2 TET2 RAD23B ZNF652 SIDT1 AFM SHBG ERICH4 RFX6 TUBA1C TBX3 MMP7
PPP1R14A MDM4 RBM19 EBF2 CLPTM1L POU5F1B SHROOM2 WDR11 EEFSEC RAD51B TRIM8 SLC22A3 ATP1B2 HNF1B NUDT11 SLC22A1 FLJ40194 MYEOV KLF5 MLPH NOTCH4 FARP2 EHBP1 ARMC2 AR
REEP3 VGLL3 MAGED1 GSPT2 FAM9A KCNN3 LMTK2 ZBTB38 THADA GRHL1 FGF10 RBBP8NL LDAH FOXP4 CHMP2B KLK15 CEP152 KRT8 CTBP2 IRX4 OTX1 PKIA UPF2 CRACD RNASE9
SYK ASB14 BAIAP2L1 AMIGO2 JAZF1 ANK2 TSEN2 CTNND2 EVC TNRC6B CD200R1L CHL1 CLVS2 ZNF280B PLCL1 HNRNPA1P4 CNTN6 ABLIM1 ACOXL LACC1 TNC INSC ANXA13 CCDC178 TMTC2
SPATA16 SETBP1 C16orf78 KIF13A FAM124A BIK FYCO1

Gene set: prostate cancer
A male reproductive organ cancer that is located_in the prostate. (Human Disease Ontology, DOID_10283)
